Organism: Pseudomonas aeruginosa PAO1
Source: Gene Ontology annotations
Aspect: biological process
Evidence codes: IBA biological aspect of ancestor; IEA electronic annotation

Genes annotated directly (4):
- speA: involved in, IBA
- speC (ornithine decarboxylase): involved in, IBA
- aguA (agmatine deiminase): involved in, IEA
- PA3175 (formimidoylglutamase): involved in, IBA

GO term: putrescine biosynthetic process
The chemical reactions and pathways resulting in the formation of putrescine, 1,4-diaminobutane; putrescine can be synthesized from arginine or ornithine and is the metabolic precursor of spermidine and spermine.
Identifier: GO:0009446
Synonyms: putrescine anabolism; putrescine biosynthesis; putrescine formation; putrescine synthesis
Parent terms: is a polyamine biosynthetic process; is a putrescine metabolic process
